# basal cell layer of dorsal pelvic urethra of female

Organism: Mus musculus
Source: Alliance of Genome Resources curated wild-type expression
Aspect: anatomical structure

Genes expressed here (38):
- Ror2 (receptor tyrosine kinase-like orphan receptor 2): (TS25, RNA in situ); (TS25, RNA in situ) PMID:21905163
- Dnmt3a (DNA methyltransferase 3A): (TS23, RNA in situ); (TS26, RNA in situ); 5 more
- Krt14 (keratin 14): (TS25, RNA in situ); (TS25, RNA in situ) PMID:21905163
- Wnt3a (WNT family member 3A): (TS25, RNA in situ)
- Cd44 (CD44 antigen): (TS25, RNA in situ); (TS27, RNA in situ)
- Bmi1 (Bmi1 proto-oncogene, polycomb ring finger): (TS25, RNA in situ); (TS25, RNA in situ) PMID:21905163
- Pelo (pelota mRNA surveillance and ribosome rescue factor): (TS25, RNA in situ); (TS25, RNA in situ) PMID:21905163
- Snai3 (snail family zinc finger 3): (TS25, RNA in situ); (TS25, RNA in situ) PMID:21905163
- Rac1 (Rac family small GTPase 1): (TS25, RNA in situ); (TS25, RNA in situ) PMID:21905163
- Itga6 (integrin alpha 6): (TS25, RNA in situ); (TS25, RNA in situ) PMID:21905163
- Rgs5 (regulator of G-protein signaling 5): (TS25, RNA in situ) PMID:21905163; (TS25, RNA in situ)
- Baz2a (bromodomain adjacent to zinc finger domain, 2A): (TS25, RNA in situ); (TS25, RNA in situ) PMID:21905163
- Cdh1 (cadherin 1): (TS25, RNA in situ) PMID:21905163; (TS25, RNA in situ)
- Wnt16 (WNT family member 16): (TS25, RNA in situ)
- Mif (macrophage migration inhibitory factor (glycosylation-inhibiting factor)): (TS25, RNA in situ); (TS25, RNA in situ) PMID:21905163
- Snai2 (snail family zinc finger 2): (TS25, RNA in situ) PMID:21905163; (TS25, RNA in situ)
- Lrp5 (low density lipoprotein receptor-related protein 5): (TS25, RNA in situ) PMID:21905163; (TS25, RNA in situ)
- Krt7 (keratin 7): (TS25, RNA in situ); (TS25, RNA in situ) PMID:21905163
- Dnmt1 (DNA methyltransferase 1): (TS28, RNA in situ); (TS27, RNA in situ); 5 more
- Eaf2 (ELL associated factor 2): (TS25, RNA in situ); (TS25, RNA in situ) PMID:21905163
- Axin2 (axin 2): (TS25, RNA in situ)
- Ilf3 (interleukin enhancer binding factor 3): (TS25, RNA in situ) PMID:21905163; (TS25, RNA in situ)
- Mbd2 (methyl-CpG binding domain protein 2): (TS24, RNA in situ); (TS25, RNA in situ); 1 more
- Lrp6 (low density lipoprotein receptor-related protein 6): (TS25, RNA in situ) PMID:21905163
- Itga3 (integrin alpha 3): (TS25, RNA in situ) PMID:21905163; (TS25, RNA in situ)
- Wnt10b (WNT family member 10B): (TS25, RNA in situ) PMID:21905163; (TS25, RNA in situ)
- Rnf187 (ring finger protein 187): (TS25, RNA in situ); (TS25, RNA in situ) PMID:21905163
- Kdm1a (lysine (K)-specific demethylase 1A): (TS26, RNA in situ); (TS24, RNA in situ); 5 more
- Fgf9 (fibroblast growth factor 9): (TS25, RNA in situ) PMID:21905163; (TS25, RNA in situ)
- Ptk2 (PTK2 protein tyrosine kinase 2): (TS25, RNA in situ) PMID:21905163; (TS25, RNA in situ)
- Wnt10a (WNT family member 10A): (TS25, RNA in situ)
- Wnt2b (wingless-type MMTV integration siteWNT): (TS25, RNA in situ)
- Wnt7b (WNT family member 7B): (TS25, RNA in situ)
- Wnt6 (WNT family member 6): (TS25, RNA in situ)
- Cd24a (CD24a antigen): (TS25, RNA in situ) PMID:21905163; (TS25, RNA in situ)
- Dnmt3b (DNA methyltransferase 3B): (TS24, RNA in situ); (TS25, RNA in situ); 2 more
- Wdr77 (WD repeat domain 77): (TS25, RNA in situ); (TS25, RNA in situ) PMID:21905163
- Grhl2 (grainyhead like transcription factor 2): (TS25, RNA in situ); (TS25, RNA in situ) PMID:21905163

Identifier: EMAPA:32267
Parent terms: part of epithelium of dorsal pelvic urethra of female; part of basal cell layer of pelvic urethra of female
